# Apathy

Organism: Homo sapiens
Source: DisGeNET, all sources
Class: Mental or Behavioral Dysfunction

Score 0.1 to 0.3 (49):
- GRN (granulin precursor)
- MAPT (microtubule associated protein tau)
- TBK1 (TANK binding kinase 1)
- ACAT1 (acetyl-CoA acetyltransferase 1)
- CACNA1A (calcium voltage-gated channel subunit alpha1 A)
- CSF1R (colony stimulating factor 1 receptor)
- DCTN1 (dynactin subunit 1)
- DNMT1 (DNA methyltransferase 1)
- EIF4G1 (eukaryotic translation initiation factor 4 gamma 1)
- FUS (FUS DNA/RNA binding protein)
- GBA1 (glucosylceramidase beta 1)
- GM2A (ganglioside GM2 activator)
- HEXA (hexosaminidase subunit alpha)
- HLA-DQB1 (major histocompatibility complex, class II, DQ beta 1)
- HMGCL (3-hydroxy-3-methylglutaryl-CoA lyase)
- PRKN (parkin RBR E3 ubiquitin protein ligase)
- PDGFB (platelet derived growth factor subunit B)
- PODXL (podocalyxin like)
- PRKAR1B (protein kinase cAMP-dependent type I regulatory subunit beta)
- PRNP (prion protein (Kanno blood group))
- PSEN1 (presenilin 1)
- SMARCB1 (SWI/SNF related BAF chromatin remodeling complex subunit B1)
- SNCA (synuclein alpha)
- SPAST (spastin)
- UCHL1 (ubiquitin C-terminal hydrolase L1)
- VCP (valosin containing protein)
- SQSTM1 (sequestosome 1)
- DNAJC6 (DnaJ heat shock protein family (Hsp40) member C6)
- PARK7 (Parkinsonism associated deglycase)
- DNAJC13 (DnaJ heat shock protein family (Hsp40) member C13)
- ATP13A2 (ATPase cation transporting 13A2)
- TARDBP (TAR DNA binding protein)
- ATXN10 (ataxin 10)
- CHMP2B (charged multivesicular body protein 2B)
- GIGYF2 (GRB10 interacting GYF protein 2)
- COQ2 (coenzyme Q2, polyprenyltransferase)
- HTRA2 (HtrA serine peptidase 2)
- TREM2 (triggering receptor expressed on myeloid cells 2)
- TMEM106B (transmembrane protein 106B)
- VPS13C (vacuolar protein sorting 13 homolog C)
- VPS35 (VPS35 retromer complex component)
- JPH3 (junctophilin 3)
- PINK1 (PTEN induced kinase 1)
- EHMT1 (euchromatic histone lysine methyltransferase 1)
- LRRK2 (leucine rich repeat kinase 2)
- HGSNAT (heparan-alpha-glucosaminide N-acetyltransferase)
- C9orf72 (C9orf72-SMCR8 complex subunit)
- TMEM240 (transmembrane protein 240)
- CHCHD10 (coiled-coil-helix-coiled-coil-helix domain containing 10)

Score below 0.1, mostly text-mined (34):
APOE, ACHE, MCIDAS, TLE5, COMT, CSF2, LAMC2, SLC6A3, SLC6A4, AR, BDNF, CRP, DRD1, DRD3, DRD4, ENPEP, HCRT, IGFALS, LIPA, MC4R, MSN, SGCA, SOD1, TRPV1, CFLAR,
ADAMTS2, RAPGEF4, MAPK8IP3, SMUG1, PRND, TPSG1, PRX, USH1G, NPS

UMLS: C0085632
